# lactulose

Organism: Homo sapiens
Source: DSigDB
Evidence: text mining of abstracts

Genes named with it (14):
- ALB (albumin): PMID 24660848, 24616809, 22577621, 23485720, 24887396, 20092710
- CLDN7 (claudin 7): PMID 23357715, 20853098, 20853098, 24475077, 24483336
- FABP7 (fatty acid binding protein 7): PMID 22776871, 20575163, 23928850, 22888267, 22888267
- GCG (glucagon): PMID 23244539, 24106731, 20100281, 20100281, 23365361, 23954409
- HP (haptoglobin): PMID 19399613, 23379680, 23244539, 24879760, 24126268, 20853098
- IL10 (interleukin 10): PMID 23638009, 23747854, 22527995, 24456736, 24150782, 23357715
- IL6 (interleukin 6): PMID 23432460, 23747854, 24117923, 24456736, 24150782, 19502117
- INS (insulin): PMID 22444236, 21856402, 20100281, 25068305, 24789208, 23954409
- OCLN (occludin): PMID 23365365, 24492550, 21977944, 24228602, 24887396, 24943480
- SLC25A16 (solute carrier family 25 member 16): PMID 19255843, 20003145, 24943105, 21845807, 24428006
- TGM2 (transglutaminase 2): PMID 19399613, 22619366, 22493548, 22825365, 21392369
- TJP1 (tight junction protein 1): PMID 21977944, 24228602, 21534629, 24887396, 23864776, 23864776
- TLR4 (toll like receptor 4): PMID 21570752, 24824124, 24824124, 20595903, 20595903, 21046243
- TNF (tumor necrosis factor): PMID 23820246, 24907322, 23371012, 23425082, 23817325
